Gene set: Dendritic Cells Function in Atherosclerosis
Species: Homo sapiens
Database: Enrichr library Elsevier Pathway Collection
Set type: genes taking part in a curated pathway
Resource: http://www.transgene.ru/disease-pathways/

Genes (45):
CAMP, CCL17, CCL19, CCL22, CD36, CD4, CD40, CD80, CD86, CXCL8, FOS, FOXP3, IFNA1, IFNB1, IFNG, IKBKE, IL12B, IL27, IL6, IRAK1, IRAK4, IRF3, IRF5, IRF7, JUN,
MAP2K3, MAP2K4, MAP2K6, MAP3K7, MAPK10, MAPK14, MAPK8, MAPK9, MYD88, NFKBIA, TBK1, TICAM1, TICAM2, TIRAP, TLR4, TLR6, TLR7, TLR9, TNF, TRAF6
